Organism: Xenopus laevis
Source: Alliance of Genome Resources disease annotations
Evidence codes: IEA electronic annotation

Associated genes (2):
- hadhb.L (hydroxyacyl-CoA dehydrogenase trifunctional multienzyme complex subunit beta L homeolog): implicated via orthology, IEA based on HADHB (Hsa)
- hadhb.S (hydroxyacyl-CoA dehydrogenase trifunctional multienzyme complex subunit beta S homeolog): implicated via orthology, IEA based on HADHB (Hsa)

Disease: mitochondrial trifunctional protein deficiency 2
A mitochondrial trifunctional protein deficiency that has material basis in homozygous or compound heterozygous mutation in the HADHB gene the beta subunit of the mitochondrial trifunctional protein, on chromosome 2p23.3.
Identifier: DOID:0060999
Synonyms: MTPD2; trifunctional protein deficiency, type 2
Parent terms: is a mitochondrial trifunctional protein deficiency
